Absent styloid process of ulna
Homo sapiens, Human Phenotype Ontology gene annotations

Identifier: HP:0005068
Parent terms: is a Abnormal ulnar styloid process morphology

Genes with this phenotype in their diseases (1):
- COL2A1 (collagen type II alpha 1 chain): spondyloperipheral dysplasia (OMIM:271700)
